Organism: Mus musculus
Source: Enrichr library MGI Mammalian Phenotype 2017
Set type: genes associated with a phenotype

Genes (9):
- Uchl1 (ubiquitin carboxy-terminal hydrolase L1)
- Kcna1 (potassium voltage-gated channel, shaker-related subfamily, member 1)
- Gars1 (glycyl-tRNA synthetase 1)
- Chat (choline O-acetyltransferase)
- Nrg1 (neuregulin 1)
- Chrne (cholinergic receptor, nicotinic, epsilon polypeptide)
- Mgat2 (mannoside acetylglucosaminyltransferase 2)
- Dnajc5 (DnaJ heat shock protein family (Hsp40) member C5)
- Cacna1a (calcium channel, voltage-dependent, P/Q type, alpha 1A subunit)

Gene set: MP:0002913 abnormal PNS synaptic transmission
